ESCRT-0 complex
Macaca mulatta, Gene Ontology annotations

A protein complex required for the recycling of Golgi proteins, formation of lumenal membranes and sorting of ubiquitinated proteins into those membranes. This complex includes Vps1p and Hse1p in yeast and the Hrs and STAM proteins in mammals.

Identifier: GO:0033565
Synonyms: Hrs/STAM complex; Vps27p-Hse1p complex
Parent terms: is a ESCRT complex
Aspect: cellular component
Evidence codes: IBA biological aspect of ancestor; IEA electronic annotation

Genes annotated directly (3):
- HGS (hepatocyte growth factor-regulated tyrosine kinase substrate): part of, IEA
- STAM (signal transducing adaptor molecule): part of, IEA; IBA
- STAM2 (signal transducing adaptor molecule 2): part of, IEA
